Organism: Homo sapiens
Source: Harmonizome dataset Achilles Cell Line Gene Essentiality Profiles
Set type: cell line
Association: gene-cell line associations by sensitivity of cell line to gene knockdown
Measurement: relative cell proliferation

Increased fitness (242):
MLLT1, ME2, EPHA6, GPR75, IL1R1, SENP3-EIF4A1, PECR, SNX1, CXCR3, KCTD6, SRD5A1, CYP2A6, CLCA2, MCHR2, PRSS2, SIN3B, ANKRD29, EGR3, ABLIM3, PTGDS, TGIF1, IL31RA, ANXA8L1, TIMM50, EIF4A1,
DTX1, SLC17A2, CAPN7, NDUFB8, CAMK1, AZIN1, AMD1, FETUB, HNMT, PSMC3, PCDHB9, BUB1B, RAB10, TBXT, SLC6A8, ZNF576, LOC650157, CPSF1, PBK, CCNB1, KCNT2, EXOC2, CNGB3, ELP1, EXOSC9,
DKK3, OR7E91P, RASA1, ETV7, CD46, UBAP1, PRKX, RHOQ, RXRB, SLC9A5, HECW2, IMPDH2, PRKCQ, OR7C2, ZNF684, PMM1, CHD1, HMGN1, DMAP1, TFAP2E, PLAGL1, DHRS4L1, LPGAT1, CENPA, AKAP9,
CKAP5, GNGT2, ALPG, FOXK2, ARHGEF2, CHST14, IFI16, MTA1, DHRS4L2, SLC4A1, CPSF2, HPR, IPMK, ERVFRD-1, NDOR1, ZNF436, RPE, GRM5, DDX47, SPARC, LIG1, NDUFA2, PSAT1, NHERF2, GRSF1,
POLR2J4, CPA2, SYNCRIP, TLR5, DLX3, SYT9, GPR27, CUL3, MNT, ALYREF, KIT, PPIA, LRRK2, SNAPC3, ENPP6, PAPPA2, PLAU, AP4S1, RPL32, OR10S1, ACTC1, GPR22, IARS1, ACVR1, KAT6A,
KARS1, MED19, GNPAT, ZNF585A, DTX2, DDX49, ALG12, CAPN2, CPB2, SLC37A2, RAP1B, DHRS4, MMP21, MAT2B, VILL, CBL, SLC3A2, PTBP1, SF3A3, ZNF432, THOP1, NDUFB4, NPM1, SEMA3A, SMARCA5,
AGA, ARPC2, NDN, B3GNT4, PLK3, VEZF1, WWP2, TRIM41, MADD, ICMT, ZFP28, AADAT, ENPP2, FLT1, ATXN3, DNAJC12, DYNC1H1, SDHD, GPR19, NDUFB6, TAAR2, CAPN9, NOD2, DCLK3, PNPT1,
ATP5PD, PPP3CB, NR3C1, ATG4B, CELA2A, CNP, USP40, SRGAP2, G3BP2, GABRA3, EP300, CLCA3P, RACGAP1, TMED7-TICAM2, RAB11FIP5, ZNF253, ADHFE1, P3H2, SOX18, TEAD2, SFN, SHC1, RNMT, COX8A, COX10,
USP30, E2F3, ZNF140, NAA25, UBQLNL, SENP3, LOC100653162, RPSAP9, SGK1, TMPO, LOC390705, WNK3, RPL37, FAM120A, PCDHB10, SLC12A8, MED12, OR52B2, PSMD4, ARHGAP1, RHBDD3, PARP12, CRK, CHD8, TNFRSF13C,
NLN, CNKSR2, OR4D11, LPAR2, CTSE, DMTF1, NRGN, PLEKHA5, CABLES1, MSL2, TCF19, PIAS3, PREB, FOXK1, OTX2, YAP1, ESCO1

Decreased fitness (219):
MT1F, RHOJ, IL2RA, LYVE1, ANTXR2, GAMT, VSX2, PLA2G2E, ATP12A, MXRA5, HTR2B, CYP51A1, SCN2A, DNAH5, ECHS1, FOXL2, RLIM, ZWILCH, HAS1, IGFBP6, BATF, CTSH, NELL2, KIR2DS4, ATP6V0E1,
SLC5A3, MYL7, SPTAN1, LGR6, CDAN1, GCM1, KCNA6, NME3, PDE6B, DHX8, SGPL1, TBC1D9B, FBXO21, ABCB11, PTENP1, SLC17A7, H2BC13, ACSL3, POMC, PPFIA1, SLC37A1, RRAGB, ARHGEF1, BCAS2, AKAP3,
SACS, RAB17, RGSL1, IFI30, ZNF234, WDR90, STRN4, ADA2, BARHL1, CBX7, GPR107, ARFGAP3, NSD2, GSTP1, RASL10B, ADH1A, MAP4K2, GPR151, AKAP10, SPR, IL4, PPP3CA, ST3GAL1, SEC23B, ARPIN-AP3S2,
KRT8, PTGFR, TCF20, PIK3CB, SLITRK4, CD99, F3, IDH1, CETN3, MFHAS1, ZNF101, SLC6A16, STARD8, CTPS2, HACL1, SLC2A1, TLR6, C5, RNASE6, GAB1, IKBKB, TIPE2, USP34, ALG6, HSD17B1,
CALN1, TRIM54, CLTA, INHBA, ZNF554, NR0B2, LMO1, FRAS1, PPP1R1A, RAB33A, SLC4A8, NRIP1, CDO1, PLIN3, ZNF211, SLC10A1, KAT2B, UBE3A, SQOR, PKN1, ZNF449, RASGRP3, GRINA, TRIM49, PAQR5,
PDK2, SIRT5, ARF4, DNAJC7, MDH1B, ADAMTS6, GIMAP4, MLKL, ATXN7, BST2, PPP2R2D, KCNB2, BIRC8, TOX2, TMPRSS4, QDPR, CCL19, TMPRSS11D, SLCO4A1, ATP6V0E2, RASL11B, PCDH15, BRD2, ZNF672, PLA2R1,
OR51F2, WNT10B, KRT7, TNNC2, DRD2, ZNF32, ZNF737, HYOU1, MAN2A1, FGG, THNSL1, GJB1, H2BW2, LPAR3, ABHD16B, DEGS2, DEPP1, RSPH1, APBB3, CPA6, LCK, ISL1, ACP7, EVPL, UTRN,
ARG2, STX5, ARF5, SLC17A5, TUBB4A, WTAP, MON1B, CKLF-CMTM1, PRKAR2A, FECH, DPM2, PREX1, ADIPOR2, CCNE2, ZNF358, ENPP5, GREB1, SNX2, LYRM2, ANXA4, KIR3DX1, CLEC7A, ZNF792, SATL1, LALBA,
GFUS, SASH3, DRG2, LCN15, WFDC10B, PPP1R14C, NES, SIRT2, MMP28, GNAT1, APOA5, DPM1, EGFL7, ESRRA, OTUD7B, CLEC3B, CHI3L2, RNF17, OR1G1

Gene list: A673
